# MAST1 (microtubule associated serine/threonine kinase 1)

Organism: Homo sapiens
Source: KEA3, BioGRID 2021 library
Content: binding partners from BioGRID

Interacting proteins (49):
PSEN2 STUB1 AP1M2 EGFR CYP2C9 EXOSC1 HNRNPA1 SNTB2 EXOC6 RAB3A RNF32 NOS3 FBXW4 PRAM1 CYP2C8 YWHAE YWHAZ FBXL12 HSP90AB1 HSPA5 CDK5 HNRNPL RAB3D OGA STAMBPL1
ELAVL3 LOXL4 UBE2D3 DNAJB1 IFIT5 A2M LONP1 APOE YWHAB PAXIP1 BLMH HNRNPCL2 RNLS PRDX2 IFIT3 GCDH APP HSP90AA1 ECSIT YWHAH RPP30 RPS6KA1 HNRNPM RAD23A
